Organism: Homo sapiens
Source: Enrichr library Rare Diseases AutoRIF ARCHS4 Predictions
Set type: genes associated with a disease
Resource: https://amp.pharm.mssm.edu/geneshot/

Genes (200):
ZNF821, MAP2, NAP1L3, SRGAP3, MACROH2A2, SYT11, JPT1, HMGN1, ARC, SERINC1, TUBB2A, RP11-17M15.2, LDOC1, CH17-472G23.1, RUFY2, MAPK10, FOXG1, SSBP2, MAGED4B, KCTD13, PPP2CA, DLX6, TCAF1P1, YWHAQ, PIK3R3,
LHX6, PTPRZ1, PSPHP1, SETBP1, ZFP1, MRFAP1L1, RTN1, WASF1, ZC4H2, NREP, AASDHPPT, POU3F3, BTF3L4, NXPH1, GNG2, APC, PPP2R1A, KBTBD6, RO60, TSC22D1, SOX1, RP11-835E18.4, FUT9, ZNF300, ST8SIA2,
CBX5, SLC16A14, CCNJ, WDR45BP1, RP11-403B2.10, TPGS2, PCDHB2, ELOVL2, SLITRK2, SNTG1, PFN2, CCP110, PHYHIPL, TSG101, GDAP1, PCDHGB7, NPAS3, CACFD1, TBCB, ZNF253, H3-3B, RAB3IP, OR13E1P, ATAT1, BLCAP,
KLHL9, BMERB1, RP11-15K19.2, GRIA1, LL0XNC01-240C2.1, TUBB, RAB8B, NOL4, VSTM2A, TRIM36, IP6K2, AKAP7, FNBP1L, ASCL1, C18orf32, MAGEL2, EPHA3, BRD3, ARX, GSTA4, TRO, PDE1A, SOX11, HSF2, RCN2,
GRIA4, POU3F4, FABP7, CTB-50E14.5, LHFPL3, TUBB2B, CADM1, SNCAIP, IFT81, SLC6A1, ST8SIA5, VPS72, ITFG1, MAGED4, KLHL25, INA, MBIP, SLC32A1, NCAN, WSB1, KIFBP, DPYSL5, NLGN3, DLX2, PNMA1,
SP9, PDZRN4, RTN3, PTP4A1, PUF60, STRAP, BRINP2, ATXN7L3B, TCF4, GAD1, NRXN3, FEZ1, TCEAL7, ACTL6B, MIR9-1HG, SMARCE1, SKA2, FXYD6, TUBA1A, WDR47, CDH2, MLLT11, FAM110B, STMN1, RUFY3,
RNF180, MTSS1, GALNT14, PAFAH1B3, SOX6, DHPS, USP11, NUDT11, SOX4, CEP170P1, DBN1, DDX5, RRAGB, CHTOP, FAM217B, MARCHF6, RAB2A, NRCAM, RTL8A, CRB1, ROBO1, DCLK2, ACTG1, ARL2BP, CDC42EP4,
MAGED1, TERF2IP, PGAP1, PAK5, DLX1, PODXL2, TUBB3, SLC9A6, TCF12, TUBB2BP1, PJA1, REEP1, GAD2, DLX5, KIFAP3, DTD1, ZNF804B, KLHL7, DCX, CRMP1, CEP170, HSDL1, EPHA5, ADGRB3, JAKMIP2

Set: Acrofacial dysostosis Rodriguez type
